primary head sinus
Danio rerio, ZFIN single-gene phenotypes, by affected structure or process

Main route for venous drainage of the anterior and mid cerebral veins as well as portions of the primordial hindbrain channel.

Identifier: ZFA:0005026
Synonyms: lateral head vein; PHS
Parent terms: is a vein; part of cranial blood vessel
Aspect: zebrafish anatomy

Genes whose perturbation gives this phenotype (1):
- unc45a (unc-45 myosin chaperone A): (morphology) la116Tg; sd2Tg + MO2-unc45a ZDB-PUB-080512-6; (morphology) WT + MO1-unc45a ZDB-PUB-080512-6; (morphology) unc45a<tr12/tr12>; la116Tg; sd2Tg ZDB-PUB-080512-6
